Structure: ABpraaapapap
Species: Caenorhabditis elegans
Database: WormBase anatomy annotations
Description: embryonic cell
Identifier: WBbt:0006215
Parent terms: is a apoptotic cell; is a embryonic cell

Genes expressed here (4):
- hcp-3 (Histone H3-like centromeric protein hcp-3): uncertain, WBPaper00005281
- egl-18 (Putative transcription factor egl-18): WBPaper00004833
- elt-6 (Transcription factor elt-6): WBPaper00004833
- ten-1 (EGF-like domain-containing protein;Teneurin-1;Tox-GHH domain-containing protein): WBPaper00025239
